# Systemic Onset Juvenile Chronic Arthritis

Organism: Homo sapiens
Source: Harmonizome dataset DisGeNET Gene-Disease Associations
Set type: disease
Association: gene-disease associations curated from genetic association studies
Measurement: genetic association by data aggregation from genome-wide association and other genetic association studies

Genes (84):
ADA2, ANKRD55, ATXN2, BCL6, CAPS, CASP10, CCR3, CD163, CD274, CD74, COG6, CSF2, CXCL10, CXCL11, CXCL9, FAS, FSTL1, GH1, GZMB, GZMK, HDAC9, HLA-DQA1, HLA-DQB1, HLA-DRB1, IFNA1,
IFNA13, IFNG, IGF1, IGFBP3, IL10, IL17A, IL18, IL1A, IL1B, IL1RN, IL2RA, IL2RB, IL37, IL6, IL6R, JAZF1, KLRC4-KLRK1, KLRK1, LACC1, LNPEP, LRG1, LTBR, MAS1, MEFV, MIF,
MT-CO1, MT-CO2, MUC1, NLRP3, NOD2, PDCD1, PRF1, PRICKLE2, PRR5L, PTPN2, RAB27A, RMI2, RUNX1, S100A1, S100A12, S100A8, S100A9, S100B, SLC26A2, SOAT1, SOCS1, STAT1, STAT3, STAT4, TAPBP,
TBCA, TIMMDC1, TNF, TYK2, UBE2L3, UNC13D, VEGFA, ZBTB7C, ZFP36L1

Link: https://www.disgenet.org/browser/0/1/0/C1384600
